Cell type: Exhausted T(Tex) cell, Peripheral blood
Species: Homo sapiens
Database: CellMarker 2.0
Cell Ontology: CL:0011025
Papers: Expression of Senescence Marker TIGIT Identifies Polyfunctional Donor-Reactive CD4+ T Cells Preferentially Lost After Kidney Transplantation. Frontiers in immunology 2021 (PMID 33995373) | Shared transcriptional profiles of atypical B cells suggest common drivers of expansion and function in malaria, HIV, and autoimmunity. Science advances 2021 (PMID 34039612)
Tissue: Peripheral blood
Condition: normal

Marker genes (7):
- LAG3 (lymphocyte activating 3): experiment (PMID 33995373, 34039612)
- CTLA4 (cytotoxic T-lymphocyte associated protein 4): reported as CTLA-4; experiment (PMID 33995373)
- CD244 (CD244 molecule): experiment (PMID 33995373)
- HAVCR2 (hepatitis A virus cellular receptor 2): reported as TIM3; experiment (PMID 34039612)
- PDCD1 (programmed cell death 1): reported as PD-1, PD1; experiment (PMID 33995373, 34039612)
- TIGIT (T cell immunoreceptor with Ig and ITIM domains): experiment (PMID 33995373)
- CD160 (CD160 molecule): experiment (PMID 33995373)
